Gene set: Liver-L1-HSC/mFB
Species: Homo sapiens
Database: Enrichr library Azimuth 2023
Set type: marker genes of a cell type
Resource: https://azimuth.hubmapconsortium.org/

Genes (9):
MYL9 COLEC11 COL1A1 IGFBP7 RGS5 TPM2 COL3A1 ACTA2 IGFBP3
